Organism: Mus musculus (genes given as human orthologs)
Source: Harmonizome dataset Allen Brain Atlas Adult Mouse Brain Tissue Gene Expression Profiles
Set type: tissue
Association: gene-tissue associations by differential expression of gene across tissues
Measurement: gene expression by in situ hybridization

High expression (158):
WDR73, CPLX3, EDEM3, SLC12A5, UBQLN2, DYDC1, IGFALS, GABRR2, ANGPT4, YES1, PLAC8L1, CXXC4, PDE3A, NPNT, SAMD11, STX3, ANKK1, ACTBL2, TKTL2, OPLAH, RUMY1, PIGC, KRT36, ELMOD2, PRKAG3,
DDO, KHDRBS2, TCEAL7, POFUT1, ELP4, SMC4, ATXN1, IFNA4, EDNRA, FBXL7, C2CD4C, CYSLTR2, TLCD2, GABRR1, OR1L6, CALCRL, MINPP1, GPR33, OTUB2, OR6N1, WASF3, NETO2, ADAM28, VEZF1, ATP7B,
DZIP3, PRSS27, SP1, TRIM6-TRIM34, BNC2, SOX14, LOC102723903, RNF144A, VN1R4, MTHFS, OR4N5, IGSF3, KAT2B, ZNF467, MGRN1, TIPE1, GALNT14, NEU3, SMARCD3, GTF3A, SPAG5, PPP2R3A, TRAF4, PCDH18, TMEM39A,
EGFLAM, FSIP2, DEPDC1, ZNF780B, ABO, NHERF4, ASIC4, SRD5A1, OR9A2, FAM151B, ZNF558, EPHA10, LAMC2, MEI4, FAM162B, PRG2, RIPOR3, CPEB2, MRC1, SHBG, CHRNA9, PFKFB1, HAUS7, STMND1, KCND3,
POU3F2, FAT4, ZNF692, TRPM7, RPL27, PREX2, ZBTB7A, CASP8, TTC28, CACHD1, CIITA, EDEM2, SLC27A3, MAB21L1, CD3G, PAM, CRYBB3, PLSCR5, LRRC3C, CABCOCO1, OR10P1, CCDC178, SLC5A12, PHLDB2, SHLD1,
NUDT16L1, STAT5A, PRX, P2RX2, RNF111, SPECC1L, KRT71, PIK3CB, MPL, OR1B1, DCPS, MAGEB18, AXIN2, LYPD6, RPTN, ZFPM2, MEOX1, LMF1, EPHB3, ACER3, TMEM132C, CDCA3, CRYZL1, OTOP2, TIPRL,
SLFN12L, CHRNA3, ZFP37, GFOD2, PKHD1, LHX9, CDKL1, SPO11

Low expression (406):
LRRIQ4 GLS ENO4 CRTC2 DNAJA4 EGF CLPTM1L AGFG2 PRR15L SMG5 ZFAND5 HSD3B7 KLHL15 TMEM9B ZBTB48 COQ8B BUB1 ZFP42 NSMCE1 EARS2 NAA16 APOL6 CLDN8 PCDHB14 RBM11
DPH7 TP53INP1 COL4A2 DNAJC16 TOR1A CIAO2A ISLR2 CHCHD5 FRZB UBE2G2 ADI1 WNT4 DPM3 MCRS1 FBXO8 ACVR1C B3GNT8 ZBED5 GRIN3B TMEM39B SNX8 METTL6 WNT3 RNPS1 LARP1
NUCB2 GASK1A TFPI2 WDHD1 MYBPC3 MNX1 CASS4 SLC41A3 RETREG1 TFF3 NCSTN C1QTNF6 AMDHD2 BHLHA15 EMG1 PLBD1 COL4A4 GCC2 C19orf47 ENOX2 NFE2L2 SYCE1 NUF2 CHCHD6 SPRYD4
FHAD1 NAPEPLD RNF224 CDC42BPG VPS54 TRMT6 PGLYRP3 GNAZ GPR35 RWDD2B ABHD2 ENTPD8 CDCA7 ARPC2 DDAH2 MRPL32 RABL2A IL1A YAP1 LHX4 RUNX1 PAICS TRMT10C MAPKAP1 THOP1
DYNLT4 CXCL10 SYT4 ACADS WEE2 IL4 PHOSPHO2 ACTN4 MEP1A ELF2 LAD1 EFHD1 FBLN7 SLC40A1 CFAP418 WDSUB1 THRA MARVELD2 ABHD5 TTC12 PLET1 CRH SLC26A8 STK4 AKR1B10
GGT1 PLA2G2C POLR2B ALDH1L2 TMEM101 NT5DC2 TADA2A DPEP1 LCMT1 NKAIN2 MRPL30 GPR84 WBP4 LMX1B GPR65 ASCC3 RALA SMYD4 SVBP C14orf180 ZNF654 AKAP8 RCC1L WNT7A APH1A
ARF3 SMIM8 G3BP1 CEP68 DENND10 JMJD8 CCND2 FKTN CLIC5 MGAT4A EFCAB7 NFU1 NUP43 PAX8 RPS13 ZSCAN20 USO1 FASTKD4 ACCS IRF6 STXBP2 UPP2 SNRNP27 THUMPD1 P2RX3
FOXI1 KISS1 AIMP2 MRPS12 IL17B BFAR VPS16 LINS1 NEUROD1 SRMS GABRP ZNF595 YTHDF2 KRAS SLC10A7 C3orf52 CRABP1 IFT70A ADM TMEM237 VPS72 SUMO3 USP16 COX4I2 SYT6
MYO5B RPS6KB1 C3orf38 DSC2 ZHX3 MIA TBXAS1 NADSYN1 AURKB SERP1 LAT LMBR1L SRBD1 EIF2S1 GLB1L2 RMND5B IFT52 DERA SELL PLIN1 ZNF362 ETAA1 ENTPD5 MACIR MKRN1
CHST9 GTF2H2 CRB1 PTPN7 NELFE TEX261 PRC1 EXOSC6 BID PIBF1 SLC2A10 ABCD4 PRELID3B CD8B ASCC2 DCAF10 OMA1 GOLGA4 TMC1 CDC34 APOC2 DHRS11 XRCC6 FAM162A PNRC2
USP48 YBX1 TAP2 ZNF691 CNOT1 CCRL2 FOXB1 PELI3 SMIM20 MYPN BNIP1 IKZF3 TSR3 GNPDA1 SLC25A35 WNT7B POPDC3 CD3E NMB OXT LIAS CRHR2 KIF12 CYTIP ATG10
NBR1 EFNA4 C19orf25 DHRS7 LYZL1 TEKT3 AP4M1 OSGIN1 FOXD3 KPNA3 GPC6 TCAIM IL15RA AADAC MELTF GLMP AQP9 MED8 CRADD CGRRF1 VIL1 FEM1A NOL11 NLRP5 ABCB11
MAPK12 RNF128 EPX UNC119 RAB3B MRGPRD TMEM79 PTGR2 ANKMY2 SRPX PRSS23 TERF1 MCEE MCTP1 KATNBL1 RIN2 LAPTM5 FAHD1 MRPL52 DNASE1L3 GNPNAT1 LMAN2L ZFAND2B ZXDC SLC13A1
DHCR7 GREM2 CCDC137 RNF139 DNAH10 CLOCK L2HGDH RNF138 NAB1 TSPAN33 P3H1 KLHL25 PLCH1 PCMTD1 GNG4 ATG4A KDELR2 IL16 ADAM2 OS9 SGPP1 UGT1A3 MAPRE1 ZBTB14 SERPINB13
FGD2 FAM178B RFC4 UBL4A IL17F GNMT ESR1 SUV39H2 P4HA2 CALN1 DAP PIP5K1B CLN3 GLO1 TRAPPC3L TRIM25 STEAP4 LMO7 BARD1 PEX5 CARM1 FGF3 CREB1 SLA FRG1
TPP2 WDR41 ZMAT5 MRPS28 CFAP77 CMTM7 IPO13 MRPS2 PPOX ELOVL7 FGF21 RPN1 DNAH2 ADAMTS20 GTF2H4 EML6 TMA16 PABPC4 TTLL12 LMBRD1 GTF3C5 PAFAH2 SAMD4B ING5 UPK1A
ZNF394 SLC2A4 HARS1 TTLL3 PARP9 LRP5

Gene list: colliculus superior
